ZNF761 (zinc finger protein 761)
Homo sapiens, ChEA3, ARCHS4 co-expression library

Content: the 300 genes whose expression follows the factor's most closely across public RNA-seq samples

Co-expressed genes (300):
TPM3P9, LSM12, TBL1XR1, OCLN, ZNF765, EIF4E, SRSF6, CSNK1A1, AEBP2, TLE5, TCF23, GNB1, PPP1CB, SZRD1, MINK1, BAG4, ZNF813, PRIM2, SLC5A5, TLK1, LCLAT1, SBF1, ZNF814, SKIL, RAB5C,
SDF4, NR6A1, CENPB, ATXN7L3, CHMP4B, EIF2S3, CIC, TOR1AIP2, NELFB, PRKACA, BNIP3P22, SAR1A, BAG6, GNAI2, NFE2L1, U2AF2, TMEM41B, ZFP42, CHP1, SH3BP5L, GNRH2, KLK2, ZNF850, DEPDC4, APH1A,
NKX3-1, MAPK1IP1L, ZNF90, LHFPL5, ETNK1, SERINC5, TMEM33, CTDNEP1, GNB2, CAPNS1, IAH1, NANOG, TAOK2, RAB35, IDH1, ARF3, USP5, ARID2, CNOT9, ARHGEF2, DNAJC3, MAP7D1, MTND4LP10, TMEM259, TLN1,
VSIG10, SYNJ2BP, MTND4P17, DNAJC16, PRPF19, PHACTR2, RNF187, CALM3, DNAJC5, ARHGDIA, CSTF1, PDXDC2P, GANAB, OR7D2, MRPL42, PAFAH1B2, PPP1R9B, ABHD17A, LRP10, PRKCSH, NUCB1, LASP1, RGPD5, SET, CAPZA1,
GRINA, CFAP92, ZNF626, SPATA6L, HDGF, PTPA, ZNF891, HNRNPUL1, INTS1, INPPL1, ANKRD10, ATP6V0C, PNPLA6, TMEM209, LAMP1, FBRS, MGAT4B, SACK1F, SIM2, PIP5K1C, PLEKHM2, GLB1L3, PPP6R1, ERF, RANBP17,
SEC22B, SKA1, CCDC150, THUMPD1, HNRNPUL2, UPF1, MIER1, NPAP1, ZNF486, PGM3, MLLT1, RALY, NUP43, FAM221A, HCAR1, MOGS, AASS, GTF2IP7, KIR3DX1, DVL1, WDR1, RPL23AP87, IZUMO2, EYA3, MYH9,
YKT6, ELOVL6, NPFFR1, ZNF667, NACC1, TPTEP1, PPP1R12C, ZNG1E, WNK3, ZNF793, FLII, MTPAP, OLA1P3, FOXL2NB, ZNF587, MMS22L, TRPM8, TRAF7, TFE3, BTBD2, ANXA6, CACUL1, ZNF345, IQANK1, ZNF826P,
ACOXL, TPTE2P2, ZNF426, NUDT19, GAN, NOP9, PCDHGA8, DNAJB2, ZNF320, ZNF195, UBE4A, PPP6R3, ZNF480, OGFR, DCUN1D1, ZNF829, KDM5C, SBNO1, ZNF674, ATN1, ZNF865, MFN2, CLSTN1, SRSF3, EHBP1L1,
SINHCAF, CCNC, CSNK1G2, PKN1, PRRC2A, CHPF2, CLPTM1, ZNF969P, ANAPC2, CATSPERG, CLCN7, MORF4L1, POU5F2, TMEM105, ZYX, HTRA4, PKM, DGCR2, ZFAND3, SCAF1, PPP3R1, ADNP, QTRT2, TMTC3, METTL6,
CFL1, CARMIL1, TMEM170A, ISY1-RAB43, TRA2A, PKD1L2, ZNF286A, ZNG1A, UBE2Q2P2, PLXNB2, PCBD2, NXNL2, IQCF3, BNIP3P17, UNC93A, CFAP69, ZNF665, DNM2, HNRNPUL2-BSCL2, SIRPA, USHBP1, ESRP1, USP9YP29, SNRNP70, HELLS,
ZC3H7B, SAR1B, FAM168B, ZBTB8B, MTPN, THAP5, KLF13, ZNF124, FAM9B, GSK3A, BMS1P2, OAZ1, DCTN1, ASPA, ZNF215, USP19, CARM1, OR52E5, ZNF518A, BSG, CRIPTO, DAAM1, TRIM73, WBP2, ELK1,
CA5B, ZNF99, CCDC38, ADAM15, UBA6, ZNF774, ABR, ZNF649, RNF40, SBNO2, TSPYL1, CATSPERB, THRAP3, STEAP2, CRTAP, TDRD1, HNRNPH1, SEC61A1, SREBF2, AKT1, ANKRD52, AMD1P4, DAB2IP, MSN, DLEU1
